Gene set: PTPN9
Organism: Homo sapiens
Source: Harmonizome dataset MSigDB Cancer Gene Co-expression Modules
Set type: co-expressed gene
Association: gene-gene associations by co-expression of genes across collections of microarray samples
Measurement: gene expression by microarray or RNA-seq
protein tyrosine phosphatase, non-receptor type 9. The protein encoded by this gene is a member of the protein tyrosine phosphatase (PTP) family. PTPs are known to be signaling molecules that regulate a variety of cellular processes including cell growth, differentiation, mitotic cycle, and oncogenic transformation. This PTP contains an N-terminal domain that shares a significant similarity with yeast SEC14, which is a protein that has phosphatidylinositol transfer activity and is required for protein secretion through the Golgi complex in yeast. This PTP was found to be activated by polyphosphoinositide, and is thought to be involved in signaling events regulating phagocytosis. [provided by RefSeq, Jul 2008] (NCBI Entrez Gene Database, 5780)
Link: http://www.broadinstitute.org/gsea/msigdb/cards/MORF_PTPN9

Genes (60):
CASP2, ADAMTSL2, PAIP2B, PAX8, FDXR, PTPN9, ODF1, AGER, ADAM15, IGHMBP2, HSF4, SLC12A4, B4GALT3, RBM8A, EML3, NHERF2, TUB, ACR, MYL2, ZBED1, IGSF9B, ANKRD12, TMEM94, PML, IFT140,
TPMT, DGCR11, TCOF1, DRG2, ORC1, MVK, PFDN1, GHITM, PRPH, SLC22A24, ENTREP3, PSD4, RPA2, RXRB, CNP, IKBKG, DDX11, CNOT4, CAMK2B, TSPO2, SLC6A9, GPR35, USP19, GSK3A, MGAT1,
KHNYN, NUDT3, PITPNM1, M6PR, PCBP3, CNTN1, HMGXB3, TAFAZZIN, FKBP15, NDST1
